Organism: Homo sapiens
Source: miEAA, GO Annotations indirect mature

microRNAs (1):
- hsa-miR-335-5p

microRNA set: cell surface bile acid receptor signaling pathway (GO:0038184)
